Acute interstitial pneumonia
Homo sapiens, Enrichr library DisGeNET

Set type: genes associated with a disease
Resource: https://www.disgenet.org

Genes (30):
- PRSS3P1 (PRSS3 pseudogene 1)
- CTLA4 (cytotoxic T-lymphocyte associated protein 4)
- FCRL3 (Fc receptor like 3)
- PRSS3P2 (PRSS3 pseudogene 2)
- HLA-DRB1 (major histocompatibility complex, class II, DR beta 1)
- CFTR (CF transmembrane conductance regulator)
- IL10 (interleukin 10)
- SPINK1 (serine peptidase inhibitor Kazal type 1)
- IFNA13 (interferon alpha 13)
- SMAD4 (SMAD family member 4)
- PRSS1 (serine protease 1)
- IFNA1 (interferon alpha 1)
- LTA (lymphotoxin alpha)
- THY1 (Thy-1 cell surface antigen)
- TP53 (tumor protein p53)
- EGFR (epidermal growth factor receptor)
- FOXP3 (forkhead box P3)
- KRT20 (keratin 20)
- LTBR (lymphotoxin beta receptor)
- RAG1 (recombination activating 1)
- TNF (tumor necrosis factor)
- CELA1 (chymotrypsin like elastase 1)
- MS4A1 (membrane spanning 4-domains A1)
- HMBS (hydroxymethylbilane synthase)
- LOC105369230
- CA2 (carbonic anhydrase 2)
- CCR2 (C-C motif chemokine receptor 2)
- MT-ATP8 (mitochondrially encoded ATP synthase 8)
- SCT (secretin)
- LINC01193 (long independently transcribed non-coding RNA 1193)
